Organism: Homo sapiens
Source: Harmonizome dataset DISEASES Text-mining Gene-Disease Association Evidence Scores (part 1 of 2)
Set type: disease
Association: gene-disease associations from automated text-mining of biomedical literature
Measurement: association by text-mining

Genes (3500):
DMD, SMN2, DAG1, SMN1, PMP22, DMPK, DYSF, LAMA2, MPZ, MTM1, MUSK, UTRN, EMD, RYR1, MSTN, CAPN3, GJB1, SGCA, MBNL1, GNE, CNBP, FKTN, PABPN1, PIK3C2A, LMNA,
FBXO32, FKRP, TTN, SCN4A, CAV3, NEB, MYOD1, SGCD, CLCN1, SGCG, NAIP, DNM2, MB, CACNA1S, GAA, MYOT, VCP, CELF1, CACNA1A, SELENON, MYOG, GDAP1, POMT1, ACHE, KCNA1,
TPM2, POMGNT1, ACTA1, MTMR2, CHRNA1, DUX4L6, GK, COL6A2, RAPSN, HARS1, MFN2, DNAH8, SGCB, TPM1, CHRNE, CRYAB, CD4, IGHMBP2, COL6A3, POMT2, IGF1, DUX4L8, DOK7, ANO5, MYH6,
CAMP, BCHE, COL6A1, CASQ1, SLCO1B1, EGR2, TPM3, AMPD1, ATP2A1, SIX5, GARS1, MYF5, LAMP2, SSPN, PFKM, CKM, TNNI2, MYH7, PYGM, PLEC, FIG4, AR, PRX, FRG1, TNNT3,
CRP, CASQ2, HSPB8, PYGB, INS, PYGL, AARS1, MYH3, NEFL, MGAT4C, TRIM32, MBNL2, APOC2, SBF2, ITGA7, POMC, CST7, YIPF1, GOT1, TNF, DDX20, HMGCR, CHRND, CS, GOT2,
MYH2, POLG, ETFDH, MTMR1, TAFAZZIN, SH3TC2, HSPB1, PAX7, CHRNB1, LAMB2, DMWD, TRIM72, MYOF, COIL, ISCU, TWNK, PKLR, CHRNA4, DES, GNRH1, LITAF, BIN1, TNNT2, TARS2, ELP1,
PNPLA2, CFL2, PKM, LRP4, TNNT1, PGAM2, LDB3, APPL1, CAVIN1, MYBPC1, MYF6, GEMIN6, CAPN2, AKT1, IL6, AGL, HNRNPA1, ALPP, TRIM63, ALPL, TGFB1, ALPG, TRPV4, ALB, HLA-DRB1,
HLA-B, TAC1, DTNB, MYH8, MBNL3, GEMIN5, FHL1, NCAM1, GEMIN7, SOD2, TRIM21, HTR3A, DUX4L9, CKMT2, MATR3, SBF1, COLQ, YARS1, RYR2, FST, FLNC, CD79A, ACADVL, OMG, SNTA1,
BPGM, SIL1, BAG3, FRG2, KCNA4, MEGF10, SCN8A, VCL, STRAP, GPX1, SYNE1, CEBPD, TNFRSF1B, GPX5, PGAM1, IL1B, QDPR, GPX4, GTF2H2, DNAJB6, AQP4, GLB1, NR0B1, FOXO1, CD68,
MTOR, FGD4, CKMT1B, CAST, SLC25A4, CA3, CKMT1A, PRF1, AMPH, HLA-DQA1, ACTN2, INSR, SPTB, BICD2, CKB, SUN1, NMT1, FOXO3, SCN3A, NR3C1, BSCL2, LMNB1, GEMIN4, BANF1, HSPG2,
EIF6, SNRNP70, PGK1, SGCE, MTMR14, LIX1, TRPC1, SYNM, SULT2B1, STIM1, CTSB, PDLIM3, KCNJ2, CPT2, PPIG, RO60, XK, KEL, HLA-A, ANKRD2, COQ2, CASP3, GBE1, CHAT, TRIM24,
MAP1B, CDC42, ACP3, TARS1, MYOZ1, CACNB4, SLMAP, F8, DYNC1H1, ACTG1, MYEF2, UBE2H, COX10, KIF1B, MFN1, SIK1, ANK1, NDRG1, CTSL, LARGE1, ECEL1, CTSS, GEMIN8, CRH, FOXP3,
LMNB2, SNTB1, MYH4, TCAP, KCNE3, GATM, LEMD3, IL2, ICAM1, PTH, KBTBD13, IL15, GHRL, TIA1, CAT, MYL1, GFPT1, TMPO, MAG, SHC2, PLS3, ACTB, DCN, SLC22A5, SNTB2,
PLEK, PRKN, FRG2B, CRAT, ZPR1, CHRNG, CTLA4, HSPA4, MEF2C, NPS, B3GALNT2, TNFSF13B, CYP3A4, CELF2, MGAM, DCTN1, CTRL, HNRNPC, VAC14, HACD1, MTMR3, CALM3, DCD, CALM2, MYH1,
FKBP14, SECISBP2, HLA-C, SERF1A, SERF1B, INF2, AIRE, TFAM, CALM1, FBXO40, SACS, SOX1, YARS2, MAPT, GMPPB, NGF, MGAT5, TARDBP, RAB4A, TNNI3, GYS1, ACE, NOTCH1, AHNAK, CYP2D6,
CRPPA, CAV1, NARS1, AGRN, PAX3, ORAI1, RING1, CMYA5, EIF4EBP1, LY86, SRP54, FBLL1, HNRNPDL, ELAVL2, SCO2, EIF3F, HSPB2, LARGE2, ETFB, FN1, SAMD4A, CHKB, LMOD3, SELENOS, ATP2A2,
MUC1, COMT, DGUOK, CHKA, PLN, SOX10, CYP2D7, LEP, CALD1, TRH, HSPB6, TRDN, ATXN3, B3GAT1, ELAVL3, CHODL, AFF2, RDH11, CTSD, DPM3, CCL2, SMUG1, MYOM1, PUS1, BGN,
FKBP1A, RYR3, ELAVL4, HMGA2, NT5C1A, VWF, RXYLT1, ABHD5, IL1A, BAX, OMD, FUS, ZFP64, CYP2C9, PRR20C, PRR20E, MYOM2, TUBBP5, TUBBP1, UBE2E2, APP, ANKRD1, UBE2S, NEK6, EGFLAM,
MBP, HDAC9, LHB, UBE2D4, GZMB, NPLOC4, PRR20A, SMNDC1, SRSF1, SST, LTBP4, HLA-DQA2, SLN, CNTF, KCNAB1, PPARGC1A, SNRPD1, PIKFYVE, PPIF, SYT1, CYBB, GSN, IFNA1, TTR, CALCA,
SNRPA, KCNJ12, ACVR2B, CELF4, MRI1, DUXA, MIR133B, HTT, APOE, CD5, USP19, PTPN22, DPAGT1, MTMR6, CD34, HRAS, CD19, GAN, PSMB8, PLS1, GFAP, CCL21, VPS13A, MNX1, LDHA,
BNIP3, TRIM33, CD3E, TMEM11, FGF2, GJC3, TEKT3, BDNF, THAP1, TRA2B, SETX, TSKU, SQSTM1, FTH1, AGPAT2, UPF1, MMP9, TP53, PGR, IL4, CD59, AMPD3, MMP2, CACNB2, MYL2,
DRP2, UCP3, BBOX1, PHKA1, TNNC2, CD55, PAMR1, FTL, KCNN3, GGT1, KIF21A, ABRA, PIK3C3, CCDC78, EXOSC2, TMEM106C, DPYSL5, SLCO2B1, ACTC1, TK2, CXCR3, MYPN, HADHA, AKAP12, TAF11,
TRPV2, HEXA, COQ9, TRPC3, XIRP2, ST14, ANK2, FAM111B, IL2RA, ENO3, C16orf82, PRPS1, CTDP1, HBA2, ACO2, IFIH1, DNAJB1, TMEM254, PLAC9, DYDC2, DYDC1, SRL, UBE2E1, TPP2, SIRT1,
GDAP1L1, MMD, GCH1, COL13A1, PFDN4, OR1J2, MEF2A, FEN1, C3, ACKR1, CD80, IARS1, BCS1L, GAD2, HSPD1, COG2, DCTN4, G6PD, LYZ, SURF1, ALG1, IL1RN, ENO2, AKIRIN1, WFIKKN2,
SULT2A1, ACADS, SPP1, EIF4G1, COMP, PARVB, UBE2E3, IGFBP3, CXCL10, F3, MEGF11, TNFRSF12A, KCNA2, RPS6, FRY, YIPF7, DHTKD1, HLA-DPB1, CXCR5, GSR, HPX, GJA1, IL17A, MX1, ARHGEF10,
LMO7, TEAD2, LAMP3, EEF1A2, CFL1, RNASEH2A, CDC42BPA, FMR1, PPARG, OTC, RPS6KB1, TXLNB, APOB, COL12A1, USP14, UBE2G2, LAMP1, IFNB1, PRL, TRMU, FBN2, PRRT2, CARM1, MLC1, SGCZ,
PPARA, COL4A1, DECR1, TYMP, AK1, MYBPC3, HDAC6, FGF1, CNDP1, OBSCN, IL10, ERCC1, TRIM55, SUGP2, ZNF37A, TNPO3, CNEP1R1, CBS, FDX2, CXCL13, B2M, DDX19B, ELAVL1, DDIT4, JUN,
DPM1, POMK, NPY, ETFA, PCNA, TNC, BGLAP, SRSF9, CD44, TF, RAB35, NTF3, FERRY3, HDAC4, CLMN, NOS3, TLR4, CIDEC, MYL3, TLR3, IL1RAPL1, CDRT15, SRRM2, SRSF2, NGFR,
PTPMT1, CTSC, CD163, MYBPH, EXOSC3, HTRA2, CSN1S1, IRS1, VCAM1, GDNF, GPX3, COX4I1, LAMA4, DDX47, TNFRSF1A, MMP3, MFF, PDE5A, HSPB3, XG, LDHAL6A, ATIC, UCN, UBA1, MDH2,
NPTX2, GNB4, PRKCG, SLC1A3, IGFN1, SELENOW, NEURL2, AHNAK2, ADRA1D, PTBP1, MSH3, ESR1, SPATA18, SH2D4B, MAP4, ITPR1, KTN1, C9orf72, TSPO, PHAX, DNAJC11, SDF4, PNMA2, VRK1, MDH1,
B3GNT1, GHRH, C9, SPTLC1, SIMC1, TRIM43, GARIN3, DDX46, COL6A6, PRTN3, OAT, NFKBIA, MPO, H6PD, GAPDH, FLNA, STAC3, HK1, PNKD, CCN2, POLG2, RRM2B, TNXB, CLEC4C, AVP,
PEPD, MID1IP1, CYP2C8, TMEM43, CCL19, TRPM4, UBE2T, LDHAL6B, ADRB2, SLC38A2, CFAP126, NRAP, ATG12, TNXA, AMELY, SYP, AGRP, SUCLA2, CENPB, UBE2A, ZKSCAN7, HTN3, NID1, ADAM12, MAP2,
HTR1A, ERC1, GSTA3, ASH1L, GSTA2, NT5E, GSTA4, LY96, F2, CDK5, CTDNEP1, TRIM17, CDC42BPG, HLA-DQB3, NOL6, ATG7, UBE2I, OTOF, MTMR12, ASPSCR1, IVL, CMAHP, HSPA8, GSTA1, ZNF875,
KLF15, ICOSLG, NAV1, SERPINA1, XIAP, CXCL9, GNB1, CD276, HMGB1, COL4A2, MYBPC2, GYG1, HRC, DCP1B, COX18, TPRKB, CD40LG, ATP1A2, GLUL, BTNL2, TSHR, ITPR3, CANX, DRD2, AMELX,
LBR, LOX, NFATC1, ANO10, DPP7, TLL2, PIK3R4, ZFX, RAP2B, COL6A5, NEDD4, ZSCAN12, HLA-DMA, NOL8, LSM4, ERC2, TOR1AIP1, BCAM, USPL1, GDF11, HNRNPR, SCO1, H3-7, TRIM71, AGK,
ZC4H2, YAF2, TBC1D5, RIPK4, KDSR, NF1, CCL3, H3-3B, H3-3A, PVALB, CSRP3, AAAS, OR2M3, CD58, MSH2, B3GALNT1, ZNF274, HADH, HNRNPA2B1, PDSS2, MYOCD, DNTT, CD40, TFEB, MRPS16,
KLHDC10, CIT, ZFY, LAMA5, UBE2K, CD86, MMD2, CACNA1D, YY1, GPHN, MAPK14, BECN1, MRPL49, CADM4, TSPAN14, C4A, FOS, LAX1, FXN, PTPN11, IGF2, NES, CHD4, CD69, GJC2,
CNTN1, DEXI, QARS, HSPB7, CTSA, LPIN1, CASP8, TGFBI, RAB3A, CCR3, CHCHD10, TDRD3, LRBA, PLEKHG5, FOXP2, HLA-DRB4, BCL2, PTPN3, CCL4, LCK, HLA-DRB3, MUL1, PLIN1, EIF2S1, GZMH,
PITX1, F9, SMG1, SRY, KCNQ3, WDFY2, LPL, IGFBP5, UBE2L3, NAP1L1, UCP1, FSD2, MYRF, ACYP1, HMGB2, ALG14, FGF21, SELENOK, LDHB, MAP1LC3B, PTPRD, STAT3, FBN1, UBE2D2, CD83,
CR1, HLA-E, HNRNPLL, ISG15, TRPC6, RPL14, MPIG6B, TMED2, ANO2, M6PR, BAG6, AVL9, THBD, BCO1, GUSB, SELE, ZNF629, ZNF569, ZNF763, ZNF501, C1QBP, HADHB, SRF, GCG, ADGRL3,
HSP90AA1, PNPLA6, LSM6, PSMD4, AMFR, U2AF2, KCNJ10, PTEN, P2RX2, NKX6-2, MLIP, ZNF354B, S100A9, KLHL2, TYRO3, ALDOA, TLR9, UBXN6, ZNF44, SMARCA4, FSTL3, NFASC, UBE2N, SRC, RIPOR2,
HGS, PROM1, NDUFB8, GABARAPL1, TACR1, FBXO38, DDX5, GLRX5, BOD1, STAU1, PTPN12, CCR5, ADSL, TG, LGALS1, BCL6B, MT-ATP8, SOD1, COL22A1, RBKS, PRMT5, KCNA6, SNRNP27, RNF10, SNRPD2,
MORC3, SAR1A, LAS1L, MAN1C1, ATXN2, FICD, TNFRSF11A, DRD3, EIF4E, CHRAC1, CSF2, SYT14, LIPE, BMP4, FASLG, B4GALNT2, CHST11, SPARC, PLA2G6, PPP6R2, EEA1, CTF1, RAB1B, SELENOO, ABT1,
EID2B, JPH1, MBD3L2, SMARCA2, CYP21A2, NBR1, GATA2, TMOD4, PSMA4, SOX6, GPR162, ITGAM, PGM5, LTA, GMEB1, SLC12A6, OPRM1, XIRP1, GAMT, VKORC1, KCNQ2, PER1, SLC25A20, KARS1, MAMSTR,
RNF5, LAMA1, RBCK1, HCRT, SMAD2, CELSR3, NAA60, ADA, STAU2, SLC25A6, SMG8, ARF3, STAT1, NT5C, OR1E1, SGO2, PHB2, TOP1, NDUFA5, INSL6, CALR, SRPK3, SYT7, COL15A1, PRMT3,
CNTN2, DICER1, CHST10, TRAF6, LDHC, RSPH6A, TRAC, CYP2A13, SLC6A4, APOC1, EEF1A1, MYL12A, SMAD3, STAT4, SYT2, AKAP1, FBXW2, HLA-DRB5, SDK2, NAXE, MYH13, PMS1, FDFT1, SCN5A, CACNA1B,
ZYX, IL17B, NPPB, NPPA, TNNI1, GATA4, ADRB1, PKP2, DSP, TIMP1, JUP, MYOZ2, CXADR, REN, SARDH, EDN1, ADM, RBM20, MMP1, TMEM70, ETV3, AGT, DSG2, PDGFRA, NDUFA1,
FIP1L1, JPH2, DTNA, PRKAG2, CA5B, ZFPM2, MTERF1, ITGB1BP2, STRA6, PLAT, AGTR1, NEXN, FABP3, CD36, DSC2, TXN, ITGA2B, CMA1, CYP11B2, EDNRA, ATP11A, VASP, KNG1, DARS2, VEGFA,
DMGDH, IRF6, ACE2, CXCL8, CXCL12, NEBL, TIMP4, ADCY2, THBS4, AMH, KLHL17, MYL12B, UBR5, ATP2C1, KCNJ8, SLC8A1, GSK3B, APEH, SCARB1, HBD, PLG, SCARB2, LARS2, LARS1, KCNJ11,
APOA1, TPTE, LPA, APOA2, HCN4, SERPINF2, CD1C, HLA-DOB, SAE1, GLA, CAVIN4, PC, ILK, THY1, UBA2, SIX4, SERPINC1, GNAQ, ALDH2, F7, SERPINE1, SELP, MGAT5B, ALMS1, EXTL1,
MYD88, PRRC2A, SIRPA, ATP12A, ATP4A, CETP, TLR2, MN1, MYL11, GRB2, TIMP2, APOC3, PIDD1, NPPC, PCOLCE, FHOD3, DSC3, IFNA6, MYLK, F2R, TMSB4X, LIPC, NOS2, ABCC9, MMP13,
FPGT, CUX2, TSFM, SPAG5, ANXA5, RNASE3, THBS1, UBAP1, PNLIP, DOLK, NKX2-5, PON1, KCNE4, APLNR, SPIC, KCNA5, GDF15, AHSG, KCNQ1, ACAD9, IFIT3, INA, ELANE, GJA5, IGLV2-8,
AIFM1, FASTKD2, CRYM, CDH2, IL18, CACTIN, LDLR, PPBP, RNASE2, CST3, KCNE5, TIMP3, CYP2C19, CRIP3, PCBP2, PLA2G7, PTGS1, IGLV2-14, KLK1, ISM2, ADRA1B, PLCL1, PCSK9, MYDGF, PCLAF,
HBA1, LATS2, DPM2, FASTKD3, PPP3CB, F5, MTHFR, NCBP1, COX15, MME, EFS, HLA-DQB1, FHL2, KCNH2, PAPPA, ITGB3, PLA2G1B, GAP43, GRK2, CHML, IRF7, MMP14, CCR2, PF4, RETN,
DNAJC19, TNFSF8, PPT1, NR3C2, PTGS2, OR5AC2, MGP, ITGA2, PROS1, BCL2L1, HP, SCGB1D2, GOLPH3, PALLD, HPR, ARIH2, OPN3, CD3D, CMAS, PDIA3, TFPI, DMBX1, CLCN3, MTTP, VDAC1,
MEGF6, MLLT1, SMARCA5, UBL4A, NDUFS7, HFE, LRRC10, OLR1, HLF, RGS18, HMOX1, TRPV1, CTNNA2, SHOC2, ANGEL1, FUT2, LIMS2, ELOVL7, CCL18, LCAT, ADAMTS1, TH, APOA5, PLAU, P2RX1,
MIR146A, MBTPS1, MPV17, ADO, ATP5PO, FKBP1C, NPR1, RNF135, FASTKD1, EMX2, RRM2, GUCY2C, GJC1, HBB, FBXL4, WWP1, ABCA1, DDX60, PRIMA1, NONO, LIMS3, COA5, PTPRB, HOXD3, MRPL43,
EPO, ADAM28, PMM2, TNFRSF11B, RARS2, GP6, F12, MRC1, CD70, SHBG, FLT1, NDUFS4, PER2, COA6, COMMD4, DLD, SYT3, TNFSF9, SAA1, KIF6, LHFPL3, CHRM2, PER3, GPR50, PGF,
OR10K2, SSNA1, GABRB3, ERAS, USF1, KDR, TLR8, WNT5B, NDUFA8, CCL5, CCR1, HIF1A, ACYP2, NDUFAF1, DLL1, SEBOX, NDUFAF4, FGF9, ARHGDIB, PRMT1, GATAD1, SELL, ESR2, LILRP1, MCAM,
BTD, KCNE2, PLOD3, LGALS2, MYLK4, BMP10, SPSB1, DCAF5, SULT4A1, PHB1, FRMPD1, ANXA6, POU2F3, ANGPT1, OBSL1, COL1A2, KCNE1, TFB2M, ORC5, SOS1, PTER, NFKBIL1, SPAG1, HOXA10, PON2,
CCL8, PABPC1, KCNN2, PHGDH, KCNIP2, LY6D, CYP1A2, MLX, KCNN1, CYGB, PFKFB3, EDA, HFM1, PTPRZ1, MIB1, HNRNPK, AMD1, THUMPD1, GZMA, NDUFS2, MAP7, AVPR2, HOXC11, HCCS, PRSS21,
CHD1L, RAVER1, CTNS, NOX4, SCAI, NFATC4, ALOX5AP, NCAN, NDUFV2, MLF1, UCP2, IL12RB1, OGDH, PLCE1, PTGES, ZFAT, OCM2, SLC39A2, SUCLG2, DYNLT1, IRF2BPL, P2RX3, NRG1, CYP2E1, CP,
GRN, CDH5, ILF3, CD1D, WASH7P, PTGIR, KCNJ14, CREB1, DSE, PCP4, UTS2, STX17, IL5, WASHC1, TBX20, PRAC1, SCN1B, KMT2A, WASH6P, CPB2, FANCB, OPA1, PTGDS, NDUFB10, RGMA,
AQP7, CSN3, GLS, TBX5, LEPR, CD63, HOMER2, EIF1AY, MRTFA, FGB, ACTN1, JDP2, ADORA1, SOAT1, ADRA2C, ERBB4, PARP1, PSMA6, TBXAS1, PHACTR1, NDUFAF2, F10, BBS2, MPI, PTMS,
SOX8, SSBP3, CYBA, SAMD11, COQ7, FARS2, RAC3, GFM1, GJA4, BLK, GNB3, IKBKG, ADH1A, COX5A, DPP4, DAXX, RAC1, GZMM, ABCC6, OPA3, MYH7B, APOA4, KCNJ13, FGD1, HEY1,
PSRC1, GP1BA, C5AR1, SAA2, EGLN3, CELSR2, HDAC5, ADGRG2, RHD, LDLRAP1, ACAP3, IGLV5-48, CALR3, CCL13, PDGFC, RBFOX1, MIR31, MYH11, KIF4A, CSPG4, MRS2, CHD3, SRP72, FAT1, TXNL4B,
CREM, BTN2A1, DDIT3, ACOT7, RXRA, TBXA2R, CEL, MAD2L2, GLE1, TNMD, TFDP3, ECE1, CD7, IFNA13, SORT1, KCNQ5, DAND5, KCNMA1, SMAD7, ZNF667, TERF2, NCR3, CHN1, BNIP3L, HOXD4,
S100A8, ATP6V1G2, SCX, SELPLG, COQ4, PLXND1, EPX, CAMK2B, ASIC3, CXCL11, CTBP2, NPRL3, SNW1, HOXA11, ESAM, IL6R, MED12, OR10T2, HCN2, PSMB10, CARD17P, ROCK1P1, SOD3, GCNA, NDUFS8,
KIT, TMEM126A, MEF2D, MIF, AMY2A, PLTP, HYLS1, FBXL20, PLA2G2A, TFAP2B, ARL6IP5, JAK2, PLA2G10, GPANK1, NTSR1, ADH1B, LCN2, MMP8, CYP4V2, PON3, APOH, PROCR, PTGIS, TRIP12, NDUFB11,
FBL, ISL1, INTS11, GPAA1, GLG1, FBXO42, NDUFS1, TUT4, NDUFV1, TPRG1L, SPTAN1, FBLIM1, CAV2, TMOD1, PIK3CG, CLSPN, DNA2, SLC6A6, EED, SNX25, TXNL1, TBX21, GABRA3, PTCRA, MEA1,
CYP2F1, HSPA1A, CXCL16, BRAP, MAPK3, FGA, BAD, DCPS, ZNF627, SLC25A3, CNR1, TAS2R50, NSD2, LIPG, ROCK1, LGALS9, DUX4L4, F13A1, CLEC2B, FHOD1, NOTO, DMAP1, SPRY1, CADM1, COL1A1,
SERPINA6, ARRB1, KCNN4, THBS2, ZSCAN4, PRDX3, TFB1M, RAMP2, SCD, SPG7, P2RY12, HAND2, CLEC3A, ATXN7, LST1, IGLL5, TGM4, COG1, FSTL1, HDAC11, HSPH1, PTGER3, IDH2, IGLV3-9, IRF3

Gene set: muscular disease
A musculoskeletal system disease that affects the muscles. (Human Disease Ontology, DOID_0080000)
